Organism: Homo sapiens
Source: Harmonizome dataset GO Cellular Component Annotations 2025
Set type: cellular component
Association: gene-cellular component associations from curated gene annotations
Measurement: association by literature curation

Genes (40):
KRT8, KRT72, KRT77, KRT71, KRT74, KRT2, KRT16, KRT36, KRT10, KRT7, KRT4, KRT73, CSNK1A1, KRT25, KRT14, KRT6B, KRT3, KRT82, KRT81, KRT13, KRT1, KRT83, KRT80, KRT86, KRT84,
KRT6A, TCHP, KRT18, KRT75, SACK1H, GPER1, KRT76, FBF1, KRT5, KRT6C, KRT79, KRT85, EPPK1, KRT9, KRT78

Set: keratin filament
A filament composed of acidic and basic keratins (types I and II), typically expressed in epithelial cells. The keratins are the most diverse classes of IF proteins, with a large number of keratin isoforms being expressed. Each type of epithelium always expresses a characteristic combination of type I and type II keratins. (Gene Ontology, GO_0045095)
Link: http://amigo.geneontology.org/amigo/term/GO:0045095
